Organism: Rattus norvegicus
Source: Rat Genome Database disease ontology annotations
Evidence codes: ISO sequence orthology

Genes annotated directly (1):
- Guf1 (GTP binding elongation factor GUF1): ISO from OMIM; ISO from ClinVar PMID:25741868

Disease: developmental and epileptic encephalopathy 40
A developmental and epileptic encephalopathy that has material basis in homozygous or compound heterozygous mutation in the GUF1 gene on chromosome 4p12.
Identifier: DOID:0080427
Synonyms: DEE40; early infantile epileptic encephalopathy 40; EIEE40; GUF1-RELATED CONDITION
Parent terms: is a early infantile epileptic encephalopathy; is a autosomal recessive disease; is a developmental and epileptic encephalopathy
